TP53 (tumor protein p53)
Homo sapiens, ChEA3 tissue library, breast

Content: genes co-expressed with the factor in samples of this tissue

Co-expressed genes (300):
LMNB1, ZBTB12, MRPS2, PLK1, SLC25A5, PRPF8, WDR5, SAE1, BOD1, ASF1B, MCM2, HMGN2, THAP10, POLE3, MYBL2, CDC25B, MCM7, DCLRE1B, NCAPG2, KIF20A, NOB1, H2AX, CDK4, HNRNPUL1, RCC2,
DNAAF5, ZIC2, PARS2, DOLPP1, KIF22, MRM3, CERS1, FEN1, CENPN, CIZ1, PRC1, GLE1, CCNB1, CDCA5, FOXM1, CDC25C, FMC1-LUC7L2, RTL8A, BANF1, TPX2, PIMREG, AURKA, MRPL9, HASPIN, FKBPL,
TTC9C, MAZ, NHP2, UBB, RFWD3, ERH, PRMT6, RCC1, POC1A, EXOSC5, ADISSP, MTHFD1, MCM4, NR2F2, COQ2, MCM6, GPRIN1, PSRC1, TACO1, YWHAE, FANCG, KIFC1, UNG, CDCA2, RNASEH2A,
CDT1, IPO4, MTFP1, ZNRF1, RPS10, ZBTB9, AURKB, DYNC2I2, KARS1, ARPC1A, UTP14A, LSM2, PSMB7, CENPO, SF3B2, SKA3, DCTPP1, PRPF4, CDCA8, RNF2P1, CSTF2, TCFL5, AIFM1, GINS1, CAMSAP1,
PRR11, ALYREF, ZNF48, TMEM52, TIGD3, POLR3C, RP11-178C3.8, RPL39, RACGAP1, RPL7A, RAD54L, KEAP1, SF3B4, FTSJ3, HEATR6, PPP1CA, SNRPC, SKA2, DCAF7, KHDRBS1, RMI2, CKS2, UCK1, HIGD2A, TGIF2,
INCENP, TIMCC, SEPHS1, REXO4, UBFD1, AP1S1, STIP1, UBE2V1, MCM3, ZDHHC12, MRPL10, HMGB3, TIMELESS, CBX1, CPSF3, RPL15, RRS1, E2F8, KLHDC3, HMBS, SAPCD2, USP22, GTF3C5, THOC7, CCNB2,
ATIC, LSM14B, APEX1, RACK1, TMEM97, GNPDA1, RITA1, CHCHD4, NUP160, SF3B3, COX8A, PSMC3, PIERCE1, GTF3C4, HNRNPAB, NUP188, C4orf46, SUMO3, SPINDOC, PSMB5, GLOD4, NELFCD, RTL8B, POP7, RMI1,
UBE2C, NRAS, BCL2L12, SUV39H1, CKS1B, ANP32B, GEMIN4, SNRPD2, KIF4A, RAD54B, HNRNPA1P16, ZFP1, NIF3L1, CHCHD3, COX10, PTPA, CDC23, TTK, MRPL49, NOMO3, PHF19, BNIP1, PCCB, SOWAHD, CARM1,
PSMB6, NUP88, MASTL, AHSA1, HMGB2, CKAP2, ADRM1, YTHDF1, RNF223, PSMD6, PBK, ESPL1, RPS7, PGD, DSCAM, EMC6, DEPDC1B, RBMX2, BCAS3, ECSIT, CCAR2, TDRKH, RRP36, DLGAP5, C17orf100,
GNL3LP1, NCBP1, NACC1, KIF2C, DDX28, FANCC, SUPT16H, PAFAH1B3, FIBP, IRAK1, GDF1, KIF23, PRIM2, HMGB3P22, PSMD10, NUP62, PSMB4, PSMC4, PRMT5, ALKBH1, LRR1, PRPF6, EEF1A1, RPL35, DRC10,
EIF4A1, SAP130, MRM2, RPL30, COPG2, LIPT2, RAVER1, UFSP1, MEIS3P1, RPL10A, FNDC10, NCAPH, CDK2, SACK1D, CTCF, DPP3, SAC3D1, FUCA2, TIMM8A, RNF26, HCN2, NKRF, LAGE3, FAM86B2, BUB1,
ELP5, CEP55, KPNA2, CHTF8, SNRPA, EIPR1, RAD23B, GON7, RPIA, TRAIP, TROAP, UHRF1, TRIM37, MAPKAP1, TOR1A, TK1, PRIM1, CDCA4, KRT18, PPIL1, BCAS2, BUD31, MMGT1, ATP5MF-PTCD1, ZNF287
